Organism: Homo sapiens
Source: Human Phenotype Ontology gene annotations

Genes with this phenotype in their diseases (7):
- EXOC3L2 (exocyst complex component 3 like 2): brain malformation renal syndrome (OMIM:620943, 1/1)
- FGF20 (fibroblast growth factor 20): renal hypodysplasia/aplasia 2 (OMIM:615721, 4/4)
- GFRA1 (GDNF family receptor alpha 1): renal hypodysplasia/aplasia 4 (OMIM:619887, 1/1)
- ITGA8 (integrin subunit alpha 8): renal hypodysplasia/aplasia 1 (OMIM:191830, 4/4)
- ROBO1 (roundabout guidance receptor 1): neurooculorenal syndrome (OMIM:620305, 2/3)
- TCTN2 (tectonic family member 2): Meckel syndrome 8 (OMIM:613885, 1/5)
- UBAP2L (ubiquitin associated protein 2 like): neurodevelopmental disorder with impaired language, behavioral abnormalities, and dysmorphic facies (OMIM:620494, 2/2)

Phenotype: Anhydramnios
A complete or near-complete lack of amniotic fluid surrounding a fetus. This finding can be observed sonographically in the third trimesters if the deepest pocket of amniotic fluid is less than or equal to 2 cm.
Identifier: HP:0025700
Parent terms: is a Abnormality of the amniotic fluid
